# actomyosin contractile ring assembly (GO:0000915)

Organism: Saccharomyces cerevisiae
Source: YeastEnrichr library GO Biological Process 2018
Set type: genes annotated to a Gene Ontology biological process

Genes (12):
BNI1, BNR1, CDC11, HOF1, MLC1, MYO1, NOP15, PFY1, SHS1, SPR28, TPM1, TPM2
